Organism: Homo sapiens
Source: Gene Ontology annotations
Aspect: biological process
Evidence codes: IDA direct assay

Genes annotated directly (4):
- BMP2 (bone morphogenetic protein 2): involved in, IDA PMID:19584291
- BMP5 (bone morphogenetic protein 5): involved in, IDA PMID:19584291
- NR0B1 (nuclear receptor subfamily 0 group B member 1): acts upstream of, IDA PMID:9384387
- WNT4 (Wnt family member 4): involved in, IDA PMID:15317892; IDA PMID:18182450

Further genes annotated to more specific terms (24):
APOE, CHLSN, DKK3, DKKL1, ERLIN1, ERLIN2, FANCD2OS, FGF19, GFI1, GGCX, INSIG1, MARCHF6, MIR185, MIR30C1, MIR33A, MIR342, MIR548P, MIR98, NFKB1, PROX1, REST, SCAP, SNAI1, SNAI2

GO term: negative regulation of steroid biosynthetic process
Any process that decreases the frequency, rate or extent of the chemical reactions and pathways resulting in the formation of steroids, compounds with a 1,2,cyclopentanoperhydrophenanthrene nucleus.
Identifier: GO:0010894
Parent terms: is a negative regulation of steroid metabolic process; is a regulation of steroid biosynthetic process; is a negative regulation of lipid biosynthetic process
Regulates: negatively regulates steroid biosynthetic process
Child terms with annotated genes: negative regulation of vitamin D biosynthetic process (4); negative regulation of bile acid biosynthetic process (3); negative regulation of steroid hormone biosynthetic process (4); negative regulation of sterol biosynthetic process (12); negative regulation of androgen biosynthetic process (1); negative regulation of testosterone biosynthetic process (4)
